Organism: Macaca mulatta
Source: Gene Ontology annotations
Aspect: molecular function
Evidence codes: IEA electronic annotation

Genes annotated directly: enables, IEA (4):
ASH1L NSD2 SETD2 SMYD5

GO term: histone H3K36 trimethyltransferase activity
Catalysis of the reaction: L-lysyl36-[histone H3] + 3 S-adenosyl-L-methionine = 3 H+ + N6,N6,N6-trimethyl-L-lysyl36-[histone H3] + 3 S-adenosyl-L-homocysteine. This reaction is the successive addition of three methyl groups to the lysine residue at position 36 of histone H3, producing histone H3K36me3.
Identifier: GO:0140955
Synonyms: histone H3K36 mono/di/trimethylase activity; histone H3K36 trimethylase activity; histone lysine N-trimethyltransferase activity (H3-K36 specific)
Parent terms: is a histone H3K36 methyltransferase activity
